GO term: actin filament debranching
Species: Schizosaccharomyces pombe
Database: Gene Ontology annotations
Description: An actin filament severing process that results in the removal of actin filament branches specifically at the branch points.
Identifier: GO:0071846
Parent terms: is a actin filament severing
Aspect: biological process
Evidence codes: IBA biological aspect of ancestor; IEA electronic annotation; IMP mutant phenotype

Genes annotated directly (1):
- gmf1 (actin regulatory protein gmf1): involved in, IMP PMID:20517925; IEA; IBA
